Organism: Homo sapiens
Source: Harmonizome dataset ChEA Transcription Factor Binding Site Profiles (part 2 of 2)
Set type: transcription factor binding site profile
Association: gene-transcription factor binding site profile associations from low-throughput or high-throughput transcription factor functional studies
Measurement: association by data aggregation

Genes, continued:
MGME1, MGRN1, MIAT, MIB2, MICAL1, MICAL2, MICAL3, MICALL1, MICU1, MID1, MID1IP1, MIDEAS, MIDN, MIEF1, MIEN1, MIF, MIGA1, MIGA2, MIIP, MIMS1, MIMS2, MINDY1, MINDY2, MINDY3, MIOX,
MIPEP, MIR1-1HG, MIR101-1, MIR1205, MIR1249, MIR1257, MIR125B2, MIR1266, MIR1281, MIR1289-2, MIR142, MIR146A, MIR1471, MIR148A, MIR17HG, MIR1827, MIR185, MIR1913, MIR193A, MIR193B, MIR219A2, MIR23A, MIR24-1, MIR298, MIR29B1,
MIR30C2, MIR30D, MIR320B1, MIR339, MIR340, MIR34A, MIR450B, MIR532, MIR548A3, MIR548H3, MIR548K, MIR548Q, MIR549A, MIR570, MIR574, MIR591, MIR604, MIR613, MIR614, MIR629, MIR634, MIR663A, MIR874, MIR922, MIR92B,
MIR941-1, MIRLET7A1, MIRLET7A2, MIRLET7A3, MIRLET7B, MIS18BP1, MITF, MKNK2, MKRN3, MKS1, MLANA, MLLT1, MLLT10, MLLT3, MLPH, MLST8, MLX, MMAA, MMACHC, MME, MMP14, MMP15, MMP17, MMP2, MMP20,
MMP21, MMS19, MN1, MNMIP1, MNT, MNX1, MOB1B, MOB2, MOB3B, MOCS1, MOCS2, MOG, MOGAT1, MOGS, MORC3, MORF4L2, MORN3, MOXD1, MPC1, MPG, MPHOSPH6, MPP4, MPPED1, MPPED2, MPST,
MPV17, MPZ, MPZL1, MRAP, MRC2, MREG, MRGBP, MRGPRF, MRM3, MRNIP, MRPL2, MRPL23, MRPL27, MRPL30, MRPL34, MRPL35, MRPL36, MRPL40, MRPL44, MRPL48, MRPS15, MRPS16, MRPS17, MRPS18A, MRPS2,
MRPS22, MRPS25, MRPS27, MRPS28, MRPS34, MRRF, MRTFA, MRTFB, MSANTD3, MSGN1, MSH2, MSH5, MSH6, MSI1, MSI2, MSL1, MSL2, MSN, MSRA, MSRB2, MST1P2, MT1X, MTA3, MTAP, MTCH1,
MTCH2, MTCL1, MTCL2, MTDH, MTF1, MTFP1, MTG2, MTHFD1, MTHFD1L, MTHFD2, MTMR12, MTMR14, MTMR9LP, MTPAP, MTRES1, MTRF1L, MTRR, MTSS1, MTSS2, MTURN, MTUS1, MTUS2, MTVR2, MUC20, MUC5B,
MUS81, MVB12A, MVB12B, MX1, MX2, MXD1, MXI1, MXRA7, MYBL1, MYBL2, MYEOV, MYH10, MYH11, MYH16, MYH3, MYH7B, MYH9, MYL10, MYL5, MYL9, MYLIP, MYLK, MYLK3, MYO10, MYO16,
MYO18A, MYO19, MYO1C, MYO1D, MYO1E, MYO1H, MYO3B, MYO5A, MYO5B, MYO9B, MYOF, MYOM2, MYOZ2, MYRF, MYRIP, MYT1, MZF1, N4BP1, NAA40, NAA50, NAB1, NAB2, NABP1, NACA, NACA4P,
NADK, NADK2, NAGK, NAGLU, NAGPA, NAMPT, NANP, NAP1L4, NAPA, NARF, NARS1, NARS2, NAT10, NAT16, NAT9, NAV1, NAV2, NBAS, NBEA, NBL1, NBN, NBPF1, NBPF15, NBPF7P, NCALD,
NCAM2, NCAPH, NCBP2, NCCRP1, NCEH1, NCF2, NCKAP1, NCKAP5, NCKAP5L, NCOA2, NCOA3, NCOA5, NCOA6, NCOA7, NCOR2, NDC1, NDE1, NDST1, NDST4, NDUFA7, NDUFAB1, NDUFAF4, NDUFB7, NDUFS6, NDUFS7,
NDUFV2, NEAT1, NEDD4L, NEDD9, NEK6, NELFA, NELFCD, NEMF, NEMP1, NEMP2, NES, NEU1, NEU3, NEURL2, NF1, NF2, NFAM1, NFASC, NFATC1, NFATC2, NFATC2IP, NFATC3, NFATC4, NFE2L2, NFE2L3,
NFIA, NFIB, NFIC, NFIX, NFKB1, NFKBIA, NFKBIZ, NFX1, NFYC, NHLH1, NHS, NHSL1, NHSL2, NHSL3, NIBAN1, NIBAN2, NIFK, NIN, NINJ1, NINJ2, NIPAL3, NIPSNAP2, NIT2, NKD2, NKPD1,
NKX2-3, NLGN1, NLN, NLRC5, NLRP6, NLRP9, NME1, NME2, NME4, NMNAT1, NMNAT2, NNAT, NNT, NOAZFP, NOC3L, NOCT, NOG, NOL3, NOL4L, NOL8, NOP10, NOP14, NOP14-AS1, NOP58, NOS1AP,
NOTCH1, NOTCH2NLA, NOTUM, NOX5, NOXO1, NPAS2, NPAS3, NPC1, NPC2, NPFFR1, NPHP4, NPL, NPLOC4, NPM1, NPPA, NPR3, NPTN, NPTXR, NPY, NQO1, NQO2, NR1D1, NR1D2, NR1I2, NR2E3,
NR3C2, NR4A1, NR4A3, NR6A1, NRARP, NRAS, NRBF2, NRBP2, NRG2, NRG3, NRIP1, NRN1, NRP2, NRROS, NRSN2, NRXN1, NRXN2, NSG1, NSMAF, NSMCE2, NSMF, NSUN2, NSUN4, NT5C, NT5DC1,
NT5DC3, NT5M, NTHL1, NTM, NTMT1, NTMT2, NTN1, NTN4, NTN5, NTRK2, NTRK3, NTSR1, NUBPL, NUCLEOLIN, NUDCD3, NUDT1, NUDT13, NUDT14, NUDT3, NUDT6, NUDT9, NUFIP2, NUMBL, NUP188, NUP210,
NUP214, NUP42, NUP50, NUP85, NUP88, NUP93, NUPR1, OAF, OAS2, OAT, OBSCN, OC90, OCA2, ODAD1, ODAM, ODC1, ODF2L, OGDH, OLFML2A, OLFML2B, OLMALINC, OMA1, OPA1, OPHN1, OR10H2,
OR10V1, OR14I1, OR1F1, OR2V2, OR5AU1, OR7A10, OR7A5, OR7C2, OR9G9, ORAI1, ORAI2, ORAI3, ORC6, ORMDL1, OSBP, OSBPL10, OSBPL11, OSBPL1A, OSBPL3, OSBPL5, OSBPL8, OSBPL9, OSER1, OSGEPL1, OSGIN1,
OSTC, OSTM1, OTOL1, OTOP1, OTUB1, OTUD1, OTUD3, OTUD6B, OTUD7B, OTULIN, OVOL2, OXA1L, OXCT1, P2RX7, P2RY14, P2RY6, P4HB, PABPN1, PACC1, PACRG, PACS1, PACS2, PACSIN1, PACSIN2, PADI1,
PADI2, PADI3, PADI4, PAG1, PAGR1, PAICS, PAIP1, PAK1, PAK1IP1, PAK4, PALB2, PALD1, PAM16, PAMR1, PANK1, PANK2, PANK3, PANX1, PAPOLA, PARD3, PARD6B, PARL, PARN, PARP15, PARP16,
PARP3, PARP8, PARS2, PART1, PARVA, PARVB, PATJ, PATL1, PATZ1, PAX3, PAXX, PBDC1, PBRM1, PBX4, PC, PCBP1, PCCA, PCCB, PCDH1, PCDH7, PCDHGC5, PCED1A, PCGF1, PCGF2, PCK1,
PCM1, PCMTD2, PCNP, PCNX4, PCOLCE2, PCSK6, PCYT1A, PCYT2, PDCD10, PDCD1LG2, PDCD6, PDCD6IP, PDCL3, PDE12, PDE3A, PDE4A, PDE4B, PDE4D, PDE4DIP, PDE6D, PDE7A, PDE8A, PDE9A, PDGFA, PDGFRL,
PDIA4, PDIA5, PDIA6, PDIK1L, PDILT, PDK3, PDK4, PDLIM5, PDP2, PDPR, PDS5A, PDSS2, PDXDC1, PDXDC2P-NPIPB14P, PDXK, PDXP, PDYN, PDZRN3, PDZRN4, PEAK1, PEBP1, PEBP4, PECR, PEDS1, PELI2,
PEPD, PER1, PER3, PERM1, PES1, PET117, PEX26, PEX5L, PFDN2, PFKFB2, PFKFB3, PFKP, PFN2, PFN4, PGAM1, PGAM5, PGAP2, PGBD2, PGBD5, PGLS, PGM1, PGM5, PGRMC2, PHACTR1, PHACTR3,
PHACTR4, PHAF1, PHAX, PHB1, PHC2, PHEX, PHF1, PHF20, PHF3, PHF6, PHGDH, PHKG2, PHLDA1, PHLDA3, PHLDB1, PHLDB2, PHLPP1, PHTF2, PHYH, PHYHIP, PI15, PI16, PI4K2A, PI4K2B, PI4KA,
PI4KB, PIAS4, PICALM, PICK1, PICSAR, PIERCE1, PIEZO1, PIEZO2, PIGH, PIGP, PIGT, PIGU, PIK3C2B, PIK3CB, PIK3CD, PIK3IP1, PIK3R2, PIK3R3, PIK3R4, PIKFYVE, PILRB, PIM1, PIM2, PIM3, PIMREG,
PIN1, PINX1, PIP4K2A, PIP4K2C, PIP4P1, PIP4P2, PIP5K1A, PIP5K1B, PIR, PISD, PITPNB, PITPNC1, PITPNM2, PITPNM3, PIWIL3, PIWIL4, PKD1L1, PKD1L2, PKD2L1, PKHD1, PKN1, PKN2, PKN3, PKNOX1, PKNOX2,
PKP1, PKP4, PLA2G10, PLA2G1B, PLA2G4C, PLA2G6, PLAAT2, PLAC9, PLAT, PLAU, PLB1, PLBD2, PLCB1, PLCB4, PLCE1, PLCG1, PLCXD3, PLD1, PLD3, PLD5, PLD6, PLEKHA2, PLEKHA5, PLEKHA7, PLEKHA8,
PLEKHB1, PLEKHB2, PLEKHF1, PLEKHF2, PLEKHG1, PLEKHG2, PLEKHG3, PLEKHG4, PLEKHH1, PLEKHH2, PLEKHM2, PLEKHO2, PLGRKT, PLIN3, PLK1, PLK5, PLOD1, PLP1, PLPP3, PLPPR5, PLSCR1, PLTP, PLXDC1, PLXNA1, PLXNA2,
PLXNA4, PLXNC1, PLXND1, PM20D2, PMAIP1, PMEL, PMF1, PMM1, PMVK, PNISR, PNLDC1, PNLIPRP2, PNO1, PNPLA3, PNPO, POC1A, POC1B, POC5, PODN, PODXL2, POFUT3, POGK, POGLUT1, POLA1, POLD2,
POLDIP2, POLM, POLR1A, POLR1B, POLR2B, POLR2F, POLR2M, POLR3E, POLR3H, POM121L2, POMGNT1, POMT2, POP5, POPDC2, POU3F1, POU3F3, POU6F2, PP2D1, PPARA, PPARD, PPARGC1A, PPARGC1B, PPAT, PPCDC, PPEF1,
PPFIA1, PPFIA2, PPFIA3, PPFIBP1, PPFIBP2, PPIA, PPIF, PPL, PPM1A, PPM1F, PPM1H, PPP1CC, PPP1R10, PPP1R11, PPP1R12B, PPP1R13B, PPP1R15A, PPP1R18, PPP1R1B, PPP1R27, PPP1R3B, PPP1R3E, PPP2R1B, PPP2R3C, PPP2R5A,
PPP2R5C, PPP3R1, PPP4R3A, PPP6R2, PPP6R3, PPRC1, PPT1, PPTC7, PPY2P, PRAG1, PRAME, PRCD, PRCP, PRDM10, PRDM15, PRDM16, PRDX1, PRDX4, PRDX6, PRECSIT, PRELP, PREP, PREPL, PREX1, PRF1,
PRG3, PRICKLE3, PRIM2, PRKAA1, PRKACB, PRKAG2, PRKAR1A, PRKAR1B, PRKAR2B, PRKCA, PRKCB, PRKCD, PRKCE, PRKCH, PRKCSH, PRKCZ, PRKD1, PRKD2, PRKD3, PRKN, PRKRIP1, PRKX, PRM1, PRMT2, PRMT2IP,
PRMT3, PRMT7, PRMT8, PROCA1, PRODH, PROK1, PROM1, PROS1, PROSER2, PROZ, PRP4K, PRPF3, PRPF38B, PRPF39, PRPF40B, PRPF6, PRPH, PRR14L, PRR25, PRR3, PRR34, PRR5, PRR5L, PRR7, PRRC2B,
PRRC2C, PRSS16, PRSS21, PRSS41, PRSS8, PRTG, PRUNE2, PRXL2A, PSAP, PSCA, PSD3, PSEN2, PSMA1, PSMA3-AS1, PSMA7, PSMB2, PSMB3, PSMB4, PSMC4, PSMD6, PSMG1, PSMG4, PSORS1C3, PSPC1, PSRC1,
PTAFR, PTCH1, PTCHD4, PTDSS1, PTDSS2, PTGDS, PTGFRN, PTGR3, PTK6, PTMA, PTP4A1, PTP4A2, PTPDC1, PTPN1, PTPN2, PTPN23, PTPN4, PTPRA, PTPRG, PTPRJ, PTPRK, PTPRM, PTPRN2, PTPRS, PTRH2,
PTTG1IP, PTX3, PUDP, PUF60, PUM1, PUM2, PUM3, PURB, PUS10, PVT1, PWP1, PWWP2B, PXK, PXN, PXYLP1, PYDC1, PYGB, PYGL, PYROXD2, PYY, QDPR, QKI, QPCT, QPRT, QSOX2,
QTGAL, QTMAN, QTRT1, R3HCC1L, RAB11FIP3, RAB11FIP4, RAB17, RAB21, RAB22A, RAB25, RAB26, RAB27A, RAB29, RAB2A, RAB30, RAB32, RAB33A, RAB33B, RAB35, RAB38, RAB3A, RAB3C, RAB3GAP2, RAB3IL1, RAB3IP,
RAB42, RAB43, RAB4A, RAB5A, RAB5B, RAB5C, RAB6B, RAB7A, RAB8B, RABEP1, RABEP2, RABGAP1L, RAD21, RAD23A, RAD23B, RAD51B, RAD51D, RAD54L2, RAD9A, RAET1K, RAI1, RAI14, RALA, RALGAPA2, RALGDS,
RALGPS1, RALY, RAMP1, RAN, RANBP10, RANBP3, RAP1GAP, RAP1GDS1, RAPGEF1, RAPGEF6, RARA, RARB, RARRES1, RASA3, RASAL1, RASAL2, RASD2, RASEF, RASGRF1, RASGRF2, RASGRP3, RASL10B, RASL11B, RASSF1, RASSF3,
RASSF8, RAVER1, RB1CC1, RBAK, RBBP4, RBBP6, RBFOX1, RBFOX2, RBL1, RBM14, RBM15, RBM17, RBM19, RBM20, RBM33, RBM38, RBM39, RBM6, RBMS1, RBP2, RBPJ, RBPJL, RBPMS, RBX1, RC3H1,
RCAN1, RCBTB1, RCBTB2, RCC1, RCC2, RCCD1, RCN2, RCN3, RCOR1, RCOR3, REEP3, REEP4, REG4, REL, RELB, RELL1, RELN, RELT, RENBP, REPIN1, REPS1, REPS2, RERE, RETREG2, REV1,
REV3L, REX1BD, REXO1, REXO4, RFLNA, RFPL1S, RFTN2, RFX2, RFX4, RFX5, RGL1, RGL2, RGMB, RGR, RGS10, RGS12, RGS14, RGS17, RGS20, RGS3, RGS7, RGS9, RGS9BP, RHBDD1, RHBDF2,
RHBDL3, RHEB, RHEBL1, RHNO1, RHOBTB1, RHOBTB2, RHOBTB3, RHOF, RHOQ, RHOT2, RHPN1-AS1, RIBC2, RIC8B, RICTOR, RIF1, RILPL1, RIMKLA, RIMKLB, RIMOC1, RIMS1, RIMS3, RIN2, RIN3, RIOX2, RIPK1,
RIPK4, RIPOR2, RIPOR3, RIT1, RLBP1, RLF, RMC1, RMDN2, RMI2, RMND1, RMND5A, RNASEH1, RNASEK, RNF113B, RNF115, RNF122, RNF126P1, RNF13, RNF130, RNF138, RNF14, RNF144A, RNF144B, RNF146, RNF149,
RNF157, RNF175, RNF185, RNF186, RNF2, RNF207, RNF213, RNF216, RNF220, RNF38, RNF39, RNF43, RNH1, RNLS, RNU11, RNU4ATAC, ROBO1, ROCK2, ROM1, ROPN1L, ROR1, RORA, RORB, RP9, RPA1,
RPA3, RPE, RPGR, RPH3AL, RPIA, RPL19, RPL22, RPL23, RPL23AP32, RPL24, RPL27, RPL29, RPL3, RPL35, RPL39L, RPL41, RPL5, RPL8, RPLP0, RPN1, RPP14, RPP25, RPRD1B, RPRD2, RPS10,
RPS10P7, RPS21, RPS24, RPS5, RPS6KA1, RPS6KA2, RPS6KA4, RPS6KA5, RPS8, RPS9, RPSA, RPTOR, RPUSD4, RRAGB, RRAGC, RRAGD, RRAS, RRBP1, RREB1, RRM2, RRN3P2, RRP1, RRP15, RRS1, RSAD1,
RSBN1, RSL1D1, RSPH3, RSPH9, RSRP1, RTCB, RTKN, RTN3, RTN4, RTN4R, RTP1, RUBCN, RUBCNL, RUFY3, RUNX1, RUNX3, RWDD3, RXRA, RXRG, RYBP, S100A13, S100A2, S100B, S100P, S100PBP,
S1PR4, SAA3P, SACK1C, SAE1, SAMD4A, SAMM50, SAP30, SAP30BP, SAR1A, SASH1, SAXO1, SBK1, SBNO1, SBNO2, SC5D, SCAF11, SCAF4, SCAI, SCAMP3, SCAMP4, SCAND1, SCAND3, SCAP, SCAPER, SCARA5,
SCARB1, SCARB2, SCARF2, SCARNA16, SCARNA2, SCARNA6, SCD, SCD5, SCEL, SCFD2, SCG5, SCGB1C1, SCGB1D2, SCGN, SCIN, SCLY, SCMH1, SCML4, SCN5A, SCNN1D, SCO2, SCRN1, SCTR, SCUBE1, SCUBE2,
SCUBE3, SDAD1, SDC4, SDCBP, SDCCAG8, SDE2, SDF2L1, SDHAP3, SDHB, SDHC, SDK1, SDK2, SDR39U1, SDS, SEC13, SEC22B, SEC22C, SEC23IP, SEC24A, SEC61A1, SEC61A2, SECISBP2, SECISBP2L, SEH1L, SELENOH,
SELENOO, SELENOV, SELENOW, SEMA3B, SEMA3C, SEMA4A, SEMA4C, SEMA4D, SEMA5A, SEMA5B, SEMA6B, SEMA6D, SEMA7A, SENP1, SENP3, SENP6, SEPHS2, SEPTIN6, SEPTIN7, SEPTIN9, SERAC1, SERBP1, SERF2, SERGEF, SERINC5,
SERP2, SERPINA10, SERPINA12, SERPINB9, SERPINE1, SERPINE3, SERPINF1, SERTAD1, SERTAD2, SESN1, SET, SETBP1, SETD1A, SETD6, SETDB2, SEZ6, SF3A2, SFI1, SFN, SFR1, SFRP5, SFSWAP, SFT2D2, SFTPC, SFXN2,
SGCD, SGIP1, SGK1, SGMS1, SGO1, SGSM1, SGTA, SH2B3, SH2D1B, SH2D4A, SH2D5, SH2D6, SH3BP2, SH3BP4, SH3D19, SH3GLB2, SH3KBP1, SH3PXD2A, SH3PXD2B, SH3TC1, SH3TC2, SH3YL1, SHANK1, SHANK2, SHANK3,
SHB, SHBG, SHC4, SHF, SHH, SHISA2, SHISA7, SHISAL2A, SHLD1, SHMT2, SHPRH, SHQ1, SHROOM2, SHTN1, SIAH1, SIAH2, SIDT1, SIDT2, SIGLEC1, SIGLEC9, SIK2, SIK3, SIL1, SIM2, SIN3A,
SIN3B, SIPA1L2, SIPA1L3, SIRAL2, SIRPA, SIRT1, SIVA1, SIX5, SIX6, SKAP1, SKAP2, SKI, SKIC8, SKIDA1, SKOR1, SLAIN1, SLAMF1, SLAMF9, SLC10A1, SLC11A2, SLC12A7, SLC12A8, SLC13A3, SLC15A1, SLC15A4,
SLC16A1, SLC16A10, SLC16A6, SLC17A5, SLC19A1, SLC19A2, SLC1A2, SLC1A3, SLC1A4, SLC1A7, SLC20A1, SLC20A2, SLC22A11, SLC22A23, SLC23A2, SLC23A3, SLC24A3, SLC24A5, SLC25A10, SLC25A13, SLC25A16, SLC25A17, SLC25A18, SLC25A24, SLC25A25,
SLC25A26, SLC25A29, SLC25A32, SLC25A33, SLC25A36, SLC25A37, SLC25A38, SLC25A39, SLC25A4, SLC25A40, SLC25A44, SLC25A46, SLC25A51, SLC26A1, SLC26A11, SLC26A2, SLC27A1, SLC27A3, SLC28A1, SLC29A1, SLC29A2, SLC2A1, SLC2A10, SLC2A12, SLC2A8,
SLC2A9, SLC30A2, SLC31A1, SLC33A1, SLC34A1, SLC35B2, SLC35E1, SLC35E3, SLC35E4, SLC35F1, SLC35F3, SLC35F6, SLC35G2, SLC35H1, SLC36A1, SLC37A1, SLC37A3, SLC38A2, SLC38A7, SLC38A8, SLC39A1, SLC39A11, SLC39A14, SLC39A6, SLC39A8,
SLC3A1, SLC3A2, SLC41A2, SLC43A1, SLC43A3, SLC44A1, SLC44A3, SLC45A2, SLC46A1, SLC46A2, SLC47A2, SLC49A4, SLC4A2, SLC4A4, SLC5A1, SLC5A4, SLC5A6, SLC5A9, SLC60A2, SLC61A1, SLC66A1, SLC66A2, SLC67A1, SLC6A10P, SLC6A15,
SLC6A17, SLC6A19, SLC6A3, SLC6A4, SLC6A8, SLC6A9, SLC71A1, SLC7A1, SLC7A11, SLC7A2, SLC7A4, SLC7A5, SLC7A5P1, SLC7A5P2, SLC7A6OS, SLC7A7, SLC7A8, SLC8A1, SLC8A2, SLC9A1, SLC9A3, SLC9A8, SLC9B1, SLC9C1, SLCO3A1,
SLCO4A1, SLCO5A1, SLED1, SLF2, SLFN5, SLFNL1, SLIT1, SLIT3, SLK, SLMAP, SLX4IP, SLX9, SMAD3, SMAD6, SMAD7, SMARCD2, SMC3, SMCR8, SMDT1, SMG5, SMG9, SMIM15, SMIM20, SMIM29, SMIM7,
SMNDC1, SMOX, SMPD1, SMPDL3A, SMS, SMTN, SMUG1, SMURF1, SNAI1, SNAI2, SNAPC4, SNAR-E, SNCA, SNCB, SND1, SND1-IT1, SNHG10, SNHG12, SNHG15, SNHG20, SNHG29, SNHG4, SNHG5, SNHG7, SNIP1,
SNN, SNORA17B, SNORA28, SNORA57, SNORA71A, SNORA71D, SNORA74A, SNORD103B, SNORD103C, SNORD104, SNORD1A, SNORD83B, SNORD93, SNORD94, SNRNP200, SNRNP25, SNRNP35, SNRNP48, SNRNP70, SNRPA, SNRPC, SNRPD2, SNRPE, SNRPF, SNTA1,
SNTB1, SNTG1, SNX10, SNX12, SNX13, SNX16, SNX18, SNX19, SNX2, SNX22, SNX24, SNX25, SNX27, SNX29, SNX29P2, SNX3, SNX30, SNX32, SNX4, SNX5, SNX8, SNX9, SOAT1, SOBP, SOCS1,
SOCS2, SOCS3, SOCS5, SOCS7, SORBS1, SORBS2, SORBS3, SORCS1, SORCS2, SORT1, SOSTDC1, SOWAHA, SOX10, SOX12, SOX5, SOX6, SP1, SP8, SPACA3, SPACA9, SPAG17, SPAG4, SPAG6, SPAG9, SPART,
SPATA12, SPATA13, SPATA2, SPATA20, SPATA2L, SPATA4, SPATA8, SPATS2L, SPC24, SPEF2, SPG11, SPG21, SPHK1, SPIDR, SPINK8, SPIRE1, SPMIP2, SPMIP4, SPNS1, SPOCD1, SPOCK1, SPOCK2, SPON2, SPOP, SPP1,
SPPL3, SPRED1, SPRED2, SPRING1, SPRY2, SPRY4, SPRYD4, SPSB1, SPTBN1, SPTLC3, SQSTM1, SRC, SRCAP, SRCIN1, SREBF1, SREBF2, SREK1, SRGAP1, SRL, SRM, SRP54, SRPK2, SRRM1, SRSF10, SRSF3,
SRSF6, SRSF7, SS18, SS18L1, SSBP1, SSBP3, SSBP4, SSH1, SSH2, SSR1, SSR3, SSU72, ST13, ST14, ST3GAL1, ST3GAL3, ST3GAL4, ST3GAL5, ST3GAL6, ST6GAL1, ST6GALNAC1, ST6GALNAC2, ST6GALNAC3, ST7, ST8SIA1,
STAG1, STAG2, STAG3L4, STAM, STAMBPL1, STARD10, STARD13, STARD3NL, STARD7, STARD9, STAT1, STAT3, STAT5A, STAT6, STAU2, STIM1, STIP1, STK10, STK17A, STK17B, STK24, STK25, STK3, STK32A, STK32B,
STK4, STK40, STKLD1, STMN1, STMP1, STOM, STON2, STOX1, STPG4, STRA13, STRBP, STT3A, STT3B, STUB1, STUM, STX16, STX2, STX3, STX4, STX6, STX7, STXBP1, STXBP5, STXBP5L, STXBP6,
SUB1, SUGCT, SULF2, SULT1C2, SUMF1, SUMF2, SUMO1P1, SUMO3, SUN5, SUPT16H, SUPT3H, SUPT4H1, SUPT5H, SUPV3L1, SURF6, SUSD1, SUSD2, SUSD5, SUSD6, SUV39H1, SUV39H2, SVIL, SVOP, SWAP70, SYDE2,
SYF2, SYK, SYMPK, SYN3, SYNCRIP, SYNE2, SYNE3, SYNGR1, SYNJ1, SYNJ2, SYNM, SYNPO2, SYNPR, SYNRG, SYPL1, SYPL2, SYT13, SYT14, SYT16, SYT17, SYT2, SYT5, SYT8, SYTL2, SZRD1,
TACC1, TACC3, TADA1, TAF12, TAF1C, TAF4B, TAF6L, TAF7L, TAF8, TAF9, TAFA3, TAFA5, TAGAP, TANC1, TANC2, TANGO2, TAOK3, TARBP1, TARS1, TASOR2, TATDN1, TAX1BP1, TAX1BP3, TBC1D1, TBC1D10A,
TBC1D13, TBC1D14, TBC1D15, TBC1D16, TBC1D17, TBC1D2, TBC1D20, TBC1D22A, TBC1D22B, TBC1D23, TBC1D24, TBC1D2B, TBC1D5, TBC1D7, TBC1D8, TBC1D9, TBCA, TBCC, TBCD, TBCEL, TBK1, TBX2, TBX4, TBX6, TCEAL4,
TCERG1L, TCF4, TCF7, TCF7L2, TCFL5, TCN2, TDG, TDRD10, TEAD1, TEAD4, TECTA, TECTB, TEF, TEKT3, TEKTIP1, TENM2, TENM4, TENT2, TENT4A, TENT4B, TENT5A, TENT5B, TERF2, TERT, TES,
TET1, TET3, TEX10, TEX14, TEX2, TEX264, TEX30, TEX44, TF, TFAP2A, TFAP2E, TFAP4, TFB1M, TFDP2, TFEB, TGFB2, TGFBI, TGFBR3, TGFBRAP1, TGIF1, TGIF2, TGM2, THADA, THAP3, THAP5,
THAP8, THAP9, THEM4, THEM6, THNSL1, THRA, THRAP3, THRB, THUMPD2, TIAM1, TICAM1, TIMM13, TIMM22, TIMM44, TIMM50, TIMM8B, TIMMDC1, TIMP2, TIMP3, TINAGL1, TINCR, TIPARP, TIRAP, TJP2, TK2,
TKT, TLCD1, TLE1, TLE6, TLL2, TLN2, TLNRD1, TLR1, TLX1NB, TM2D3, TM4SF1, TM4SF19, TM9SF3, TM9SF4, TMBIM1, TMBIM4, TMC1, TMC2, TMC4, TMC6, TMC7, TMCC2, TMCC3, TMCO4, TMED1,
TMED10, TMED6, TMED8, TMEM105, TMEM106B, TMEM109, TMEM117, TMEM120B, TMEM126B, TMEM127, TMEM128, TMEM129, TMEM131, TMEM134, TMEM143, TMEM14C, TMEM14EP, TMEM150A, TMEM150C, TMEM163, TMEM167B, TMEM17, TMEM170B, TMEM171, TMEM177,
TMEM181, TMEM183BP, TMEM184B, TMEM186, TMEM192, TMEM201, TMEM203, TMEM204, TMEM218, TMEM219, TMEM229B, TMEM230, TMEM250, TMEM255B, TMEM259, TMEM266, TMEM267, TMEM268, TMEM38B, TMEM44, TMEM51, TMEM51-AS1, TMEM52, TMEM53, TMEM67,
TMEM71, TMEM80, TMEM86A, TMEM97, TMOD1, TMPRSS5, TMSB4X, TMTC2, TMTC4, TNFAIP2, TNFAIP3, TNFRSF13C, TNFRSF14, TNFRSF19, TNFRSF1B, TNFRSF25, TNFRSF8, TNFSF4, TNFSF9, TNIK, TNK2, TNKS2, TNNI3, TNP1, TNPO2,
TNRC6A, TNRC6B, TNS3, TOB2, TOE1, TOLLIP, TOM1, TOM1L2, TOMM20, TOMM34, TOMM6, TOMM7, TOMM70, TOP1, TOP2B, TOP6BL, TOR1AIP1, TOR4A, TOX, TP53INP2, TPCN1, TPCN2, TPD52L2, TPGS1, TPH2,
TPP1, TPP2, TPPP, TPPP3, TPRA1, TPRN, TRA2B, TRAF1, TRAF2, TRAF3, TRAF3IP2, TRAF3IP3, TRAF4, TRAF5, TRAK1, TRAK2, TRAM2, TRAP1, TRAPPC12, TRAPPC2L, TRAPPC3, TRAPPC6A, TRAPPC9, TRDN, TREH,
TREX1, TREX2, TRH, TRIB1, TRIB2, TRIM2, TRIM25, TRIM3, TRIM32, TRIM33, TRIM37, TRIM38, TRIM39, TRIM41, TRIM47, TRIM56, TRIM62, TRIM63, TRIM67, TRIM7, TRIM8, TRIM9, TRIO, TRIOBP, TRIP13,
TRIP6, TRIT1, TRMO, TRMT11, TRMT112, TRMT2A, TRMT6, TRMT61A, TRMT9B, TRMU, TRNP1, TRPC4AP, TRPM1, TRPM3, TRPM7, TRPM8, TRPS1, TRPV2, TRPV3, TRUB2, TSC1, TSC22D1, TSC22D3, TSEN34, TSG101,
TSGA10, TSHZ2, TSKU, TSNAX-DISC1, TSPAN1, TSPAN10, TSPAN14, TSPAN15, TSPAN3, TSPAN4, TSPAN5, TSPAN9, TSPEAR-AS2, TSPO, TSPYL2, TTC23L, TTC28, TTC3, TTC39A, TTC7A, TTC7B, TTC8, TTC9B, TTI1, TTLL1,
TTLL12, TTLL13, TTLL4, TTLL7, TTLL9, TTYH2, TTYH3, TUBA1B, TUBA1C, TUBA8, TUBB, TUBB2A, TUBB3, TUBB4A, TUBB4B, TUBBP5, TUBG1, TUG1, TULP3, TULP4, TUSC3, TVP23A, TWIST1, TXLNA, TXLNB,
TXN, TXNDC11, TXNIP, TXNL4A, TXNRD1, TXNRD2, TYMS, TYR, TYRO3, TYRP1, U2AF2, U2SURP, UAP1L1, UBA2, UBA52, UBA7, UBAC2, UBALD1, UBALD2, UBAP2, UBASH3B, UBB, UBC, UBE2B, UBE2D1,
UBE2D3, UBE2D4, UBE2H, UBE2I, UBE2J1, UBE2K, UBE2L3, UBE2N, UBE2O, UBE2Q1, UBE2Q2P1, UBE2R2, UBE2U, UBE2V1, UBE2V2, UBE3D, UBE4B, UBL4A, UBL4B, UBL5, UBN1, UBQLN1, UBR2, UBR3, UBR4,
UBR5, UBTD2, UBTF, UBXN11, UBXN6, UCK2, UCKL1, UCKL1-AS1, UCN2, UFSP1, UGCG, UGDH, ULK3, ULK4, UMODL1, UMODL1-AS1, UMPS, UNC13A, UNC13C, UNC13D, UNC80, UNC93B1, UNG, UNK, UNKL,
UPF3A, UPK2, UPK3A, UPP1, UQCC1, UQCC2, UQCC6, UQCRC2, URB1, URGCP, URM1, UROD, UROS, USE1, USF2, USH2A, USHBP1, USO1, USP1, USP10, USP13, USP20, USP24, USP28, USP3,
USP31, USP32, USP35, USP36, USP48, USP49, USP54, USP6NL, USP9X, USPL1, UST, UTP11, UTP18, UTP20, UTP25, UTS2B, UVRAG, UVSSA, UXS1, VAC14, VANGL1, VAPA, VASP, VAT1, VAV1,
VAV3, VCF2, VDAC1, VDAC2, VEGFB, VEPH1, VEZF1, VGF, VGLL4, VILL, VMA21, VMP1, VPS11, VPS13B, VPS13C, VPS13D, VPS18, VPS26A, VPS26C, VPS33A, VPS35, VPS35L, VPS37B, VPS37C, VPS41,
VPS4A, VPS52, VPS53, VPS54, VPS8, VSTM2A, VTCN1, VTI1A, VTRNA1-1, VWA1, VWA8, VWC2L, VWCE, VWF, VXN, WARS2, WAS, WASF3, WASHC4, WASHC5, WASL, WBP1L, WBP2, WBP4, WDFY1,
WDFY2, WDFY3, WDPCP, WDR1, WDR12, WDR18, WDR19, WDR25, WDR3, WDR31, WDR35, WDR36, WDR37, WDR4, WDR43, WDR6, WDR64, WDR7, WDR70, WDR73, WDR81, WDR90, WDR91, WDSUB1, WEE1,
WFDC10A, WFS1, WHAMM, WHRN, WIPF1, WIPI1, WLS, WNK2, WNT2B, WNT4, WNT7B, WRNIP1, WSB1, WSB2, WWC1, WWC2, WWP2, WWTR1, XPNPEP1, XPO1, XPO4, XPO6, XRCC1, XRCC5, XRN1,
XXYLT1, XYLB, XYLT1, YAF2, YAP1, YBX1, YBX2, YDJC, YEATS4, YIF1B, YIPF5, YKT6, YPEL2, YTHDF1, YTHDF2, YWHAH, YWHAQ, YY1AP1, ZAP70, ZBED3, ZBED4, ZBP1, ZBTB10, ZBTB12, ZBTB16,
ZBTB17, ZBTB2, ZBTB20, ZBTB21, ZBTB24, ZBTB25, ZBTB34, ZBTB35, ZBTB37, ZBTB38, ZBTB4, ZBTB40, ZBTB43, ZBTB7C, ZBTB8B, ZC2HC1C, ZC3H11A, ZC3H12C, ZC3H13, ZC3H15, ZC3H18, ZC3H4, ZC3H7A, ZC3H7B, ZC3H8,
ZC3HAV1, ZC3HC1, ZCCHC10, ZCCHC14, ZCCHC2, ZCCHC3, ZCCHC9, ZCRB1, ZDHHC11, ZDHHC14, ZDHHC17, ZDHHC4, ZDHHC7, ZDHHC8, ZEB2, ZFAND2A, ZFAND3, ZFAND5, ZFAT, ZFC3H1, ZFHX3, ZFP36L1, ZFP36L2, ZFP64, ZFP91,
ZFPM1, ZFPM2, ZFTRAF1, ZFYVE1, ZFYVE16, ZFYVE26, ZFYVE28, ZFYVE9, ZHX3, ZIC1, ZIC2, ZIC5, ZKSCAN1, ZKSCAN2, ZMAT3, ZMIZ1, ZMYND12, ZMYND8, ZNF10, ZNF112, ZNF114, ZNF12, ZNF169, ZNF184, ZNF197,
ZNF213, ZNF219, ZNF232, ZNF24, ZNF263, ZNF276, ZNF280B, ZNF292, ZNF311, ZNF317, ZNF318, ZNF322, ZNF324, ZNF326, ZNF333, ZNF341, ZNF354B, ZNF362, ZNF366, ZNF367, ZNF37BP, ZNF394, ZNF395, ZNF438, ZNF440,
ZNF469, ZNF487, ZNF500, ZNF503, ZNF507, ZNF512, ZNF512B, ZNF516, ZNF518B, ZNF521, ZNF524, ZNF532, ZNF536, ZNF549, ZNF559, ZNF579, ZNF589, ZNF608, ZNF609, ZNF618, ZNF620, ZNF622, ZNF629, ZNF638, ZNF639,
ZNF644, ZNF648, ZNF652, ZNF667, ZNF668, ZNF687, ZNF688, ZNF689, ZNF697, ZNF703, ZNF704, ZNF706, ZNF710, ZNF716, ZNF718, ZNF747, ZNF75A, ZNF76, ZNF767P, ZNF768, ZNF771, ZNF774, ZNF778, ZNF787, ZNF790,
ZNF815P, ZNF827, ZNF839, ZNF84, ZNF843, ZNF853, ZNF862, ZNFX1, ZNHIT2, ZNHIT3, ZNRF2, ZNRF3, ZSCAN21, ZSCAN22, ZSCAN4, ZSCAN9, ZSWIM5, ZXDC, ZZZ3

Set: MITF-21258399-MELANOMA-HUMAN
Study: PMID:21258399
